Gene list: Blood_CT2_eosinophil
Species: Homo sapiens
Database: Harmonizome dataset HuBMAP ASCT+B Augmented with RNA-seq Coexpression
Set type: cell type
Association: gene-cell type associations from curated genetic association studies
Measurement: association by various assays and literature curation

Genes (8):
- CLC (Charcot-Leyden crystal galectin)
- CPA3 (carboxypeptidase A3)
- FUT4 (fucosyltransferase 4)
- GATA2 (GATA binding protein 2)
- HDC (histidine decarboxylase)
- HPGDS (hematopoietic prostaglandin D synthase)
- IL5RA (interleukin 5 receptor subunit alpha)
- MS4A3 (membrane spanning 4-domains A3)
